MLLT11 (Homo sapiens): relations recorded in MSigDB transcription factor motif sets

MLLT11 has its expression controlled by CEBPA; ETS2; ETV4; FOXN1; HMGA1; LEF1; MAFG; MYOD1; NFE2L1; NFE2L2; NHLH1; REL; RELA; REPIN1; SOX9; SP1; TCF12; TCF3; TFAP4; UBP1; ZHX2.